Synaptic term: postsynaptic cytosol
Species: Homo sapiens
Database: SynGO
GO term: GO:0099524

Annotated genes (26):
- ALDOC (aldolase, fructose-bisphosphate C): PMID 9570792 (intacttissue, em, antibody)
- BAIAP2 (BAR/IMD domain containing adaptor protein 2): PMID 15673667 (intacttissue, em, antibody)
- CALB1 (calbindin 1): PMID 15355314 (intacttissue, confocal, antibody)
- CAMK2A (calcium/calmodulin dependent protein kinase II alpha): PMID 17957478 (cultneuron, em, antibody)
- DAG1 (dystroglycan 1): PMID 9446825 (intacttissue, em, confocal, antibody)
- DBN1 (drebrin 1): PMID 17559090 (intacttissue, em, antibody)
- EIF4E (eukaryotic translation initiation factor 4E): PMID 11756682 (cultneuron, confocal, antibody)
- EIF4EBP1 (eukaryotic translation initiation factor 4E binding protein 1): PMID 11756682 (cultneuron, confocal, antibody)
- FBXO45 (F-box protein 45): PMID 19996097 (intacttissue, cultneuron, em, confocal, antibody)
- FMR1 (fragile X messenger ribonucleoprotein 1): PMID 9144248 (intacttissue, em, antibody)
- HAP1 (huntingtin associated protein 1): PMID 9742138 (intacttissue, em, antibody)
- HNRNPA2B1 (heterogeneous nuclear ribonucleoprotein A2/B1): PMID 25286195 (cultneuron, wffluo, wb, generic, antibody)
- HOMER1 (homer scaffold protein 1): PMID 24530450 (intacttissue, em, generic, antibody)
- HTT (huntingtin): PMID 7748555 (intacttissue, em, antibody)
- KIF5C (kinesin family member 5C): PMID 20152113 (intacttissue, cultneuron, em, confocal, antibody)
- MTOR (mechanistic target of rapamycin kinase): PMID 11756682 (cultneuron, confocal, antibody)
- NCS1 (neuronal calcium sensor 1): PMID 11910115 (intacttissue, generic, antibody)
- NEDD4 (NEDD4 E3 ubiquitin protein ligase): PMID 25505317 (cultneuron, confocal, overexpression)
- OGT (O-linked N-acetylglucosamine (GlcNAc) transferase): PMID 12618343 (intacttissue, em, antibody)
- PIN1 (peptidylprolyl cis/trans isomerase, NIMA-interacting 1): PMID 28458925 (intacttissue, cultneuron, confocal, wb, generic, antibody)
- PLCB1 (phospholipase C beta 1): PMID 18973591 (intacttissue, em, wb, generic, antibody)
- PLCB3 (phospholipase C beta 3): PMID 17298601 (intacttissue, em, wb, generic, antibody)
- PRKCD (protein kinase C delta): PMID 8263228 (intacttissue, em, antibody)
- PRKCG (protein kinase C gamma): PMID 2202488 (intacttissue, em, antibody)
- PTEN (phosphatase and tensin homolog): PMID 26780512 (cultneuron, confocal, overexpression)
- RIMS3 (regulating synaptic membrane exocytosis 3): PMID 17534942 (intacttissue, em, antibody)
